Disease: Noonan syndrome 2
Species: Xenopus tropicalis
Database: Alliance of Genome Resources disease annotations
Description: A Noonan syndrome characterized by hypertrophic obstructive cardiomyopathy and that has material basis in homozygous or compound heterozygous mutation in the LZTR1 gene on chromosome 22q11.
Identifier: DOID:0060580
Synonyms: NS2
Parent terms: is a autosomal recessive disease; is a Noonan syndrome
Evidence codes: IEA electronic annotation

Associated genes (1):
- lztr1 (leucine zipper like post translational regulator 1): implicated via orthology, IEA based on LZTR1 (Hsa)
